Transcription factor: HMX3 (H6 family homeobox 3)
Species: Homo sapiens
Database: ChEA3 tissue library, muscle
Content: genes co-expressed with the factor in samples of this tissue

Co-expressed genes (300):
SLC7A5, CCNO, GFI1, ASF1B, C8orf33, C9orf40, BGLAP, HELT, CDK2, DLL1, POLA2, PPM1E, HOXB6, KCTD5, DCLRE1B, ZWINT, TIMELESS, CCNE2, EOMES, FOXG1, FANCA, NUP62CL, FANCI, TP73, PABIR2,
NCAPG2, ERO1B, DYNC2I2, KCNH3, OTX1, FEN1, PSMC3IP, NKX2-2, CDC45, CDCA5, BORA, RPS2, PTF1A, DLX4, CSNK1E, DDIAS, PYGL, E2F1, RFC3, DTL, USP1, ERCC6L, RUMY1, SNRPB, HMX2,
ARF1, RP11-1396O13.13, SIGMAR1, EN2, PKMYT1, RUMY2, PACC1, KCTD13, CTD-2557P19.4, BARHL2, RECQL4, CDK1, SLC7A1, ASNS, WDR5, PRDM13, RUMY4, RFC5, HCN3, ZCCHC12, H2BW1, NEMP1, CH507-9B2.2, PRELID1, H2AZ1,
NCAPD3, EXO1, RNASEH2A, SCML1, CENPU, RP5-862P8.2, RPS4X, YARS1, GLA, DHFR, RAD54L, FOXM1, FANCG, ISL2, AQP3, CFAP119, RPSA, PCK2, NUP58P1, HNRNPAB, RPL36A, MNX1, CTD-2342I9.1, KIFC1, NMU,
RFWD3, PRELID1P1, FBXO5, CLPSL1, ADAT3, C6orf15, MTFR2, HOXB2, SCML2, NUSAP1, ELAVL2, RCC2, HPRT1, GPBAR1, CDC7, PRC1, ZWILCH, PPME1, CDC6, UBE2C, PDIA2, PCNA, MOCOS, TUBA1B, NKX2-8,
MFSD2A, BLM, CENPH, TMEM106C, NKX2-4, TCF19, SMKR1, PRR14, TUBB4B, B3GAT3, POC1A, GPRIN1, CKAP2, DDX12P, LIG1, GDI1, ATP1B3, ILF2, BRD2, HOXC13, RP11-423H2.1, RPL21P133, ATP5MC1P4, ZIC5, FOXC1,
AC009237.13, TMPOP2, TROAP, PLAC1, AK2, ZNF705D, GANAB, MCM4, PHGDH, ESPL1, DESI2, RP1-20I3.3, INSM2, PRR18, IGKV1OR1-1, CTBP2P2, SMC1A, HMGN2, NCAPH, BICD1P1, KRT80, RBM11, RPL4, DONSON, TUBA1C,
ITPKA, PANX2, TMEM132E, FGF20, CDC25A, DEK, GNAT1, SRSF8, YTHDF2, ABHD17AP8, TK1, APEX2, KLF5, MYCL, EOLA2, QPCTL, KIF4A, CDT1, TRIM36, MAD2L1, RADX, MARS1, TMEM244, MIS18A, TICRR,
NKRF, RAD51AP1, NEFH, CBS, ARL6IP6, RP11-599J14.2, TACC3, GART, SPDYC, MAPK15, INSM1, E2F7, SOWAHD, MAP7D2, NKX2-1, MZT1, ENOPH1, LBR, TOM1L1, LDLRAD3, KPNA2, DLX2, PODXL2, PMAIP1, GSTM3P1,
MYBL2, RBBP8, ZIC2, RHBDL3, IRS4, CFAP90, CKMT1B, CARMIL2, GPR153, ZNF705G, HOXD13, CAB39P1, PYCR1, SMPD4, PTBP1, CRYGD, PBX4, RP6-24A23.6, TYMS, SLC16A13, CITED1, MCM6, YRDC, MSTO2P, CHTF18,
GNAZ, RPL18, POLR2A, NUF2, EEF1G, GS1-393G12.13, RNF138, ELF4, RP11-439I14.1, GLB1L2, SAE1, SLAIN1, CEP170B, DIS3, POU3F2, RPL7A, IL27, NUDT11, EIF4A3, BEX5, AL008723.1, CDK5R1, PIGS, GGH, CCT8,
MASTL, ZYG11AP1, HMGN5, ASIC1, FOXD4, KLRG2, ARL4D, SFTA3, TRAF4, SSRP1, PPP1R8, RRM2, SAMD11, PLK1, HAUS6, SUPT16H, CDC20, MPC1L, IQGAP3, NCAPG, MELK, RRM1, ACTR2, DBET, ELOVL4
